Gene list: SH2D1A
Species: Homo sapiens
Database: Harmonizome dataset Pathway Commons Protein-Protein Interactions
Description: SH2 domain containing 1A. This gene encodes a protein that plays a major role in the bidirectional stimulation of T and B cells. This protein contains an SH2 domain and a short tail. It associates with the signaling lymphocyte-activation molecule, thereby acting as an inhibitor of this transmembrane protein by blocking the recruitment of the SH2-domain-containing signal-transduction molecule SHP-2 to its docking site. This protein can also bind to other related surface molecules that are expressed on activated T, B and NK cells, thereby modifying signal transduction pathways in these cells. Mutations in this gene cause lymphoproliferative syndrome X-linked type 1 or Duncan disease, a rare immunodeficiency characterized by extreme susceptibility to infection with Epstein-Barr virus, with symptoms including severe mononucleosis and malignant lymphoma. Multiple transcript variants encoding different isoforms have been found for this gene. [provided by RefSeq, Jul 2008] (NCBI Entrez Gene Database, 4068)
Link: http://www.ncbi.nlm.nih.gov/gene/4068
Set type: interacting protein
Association: protein-protein associations from low-throughput or high-throughput protein-protein interaction data
Measurement: association by data aggregation

Genes (25):
AR, ARHGEF6, ARHGEF7, CD244, CD84, CDC42, DOK1, EGFR, ELAVL1, ERBB3, FYB1, FYN, GRB2, KIT, LCK, LY9, LYN, MAPK1, MAPK11, MAPK14, MET, SLAMF1, SLAMF6, SLAMF7, UBC
